# ZSCAN25 (zinc finger and SCAN domain containing 25)

Organism: Homo sapiens
Source: ChEA3 tissue library, lymphatic
Content: genes co-expressed with the factor in samples of this tissue

Co-expressed genes (300):
KLHL28, SYNRG, VTI1A, CRACR2A, NLRC3, KAT7, GPR174, PARP11, CASP2, CELF2, ZNF142, GIT2, BMAL1, NCOA2, RASSF5, CEP135, TDP1, CCDC97, TRMO, AC013264.1, PRKCQ, DOCK2, ZNF687, ZKSCAN8, IL2RG,
FDXACB1, C5orf58, EXOC8, ZKSCAN3, HELZ, ARHGEF6, HIF1AN, PTPN4, MOB3A, TRAF6, MAML1, ABCC10, SP4, CENPC, GVINP1, DPF2, ZNF16, RAPGEF6, LRRTM4, RP11-402J7.2, NPAT, EMSY, RBL2, ATF7IP2, MBNL1,
PTPN22, USP38, PTPN7, LINS1, ATAD2B, EXOG, RGL4, PRR3, SLFN12L, TRAPPC11, PCIF1, TMED4, ZNF292, PRORP, CCNDBP1, RBL1, GPATCH8, KHDC1, CRLF3, TMEM116, SACM1L, TMEM229B, XRN1, ZNF671, ZNF764,
ZKSCAN5, TAMM41, EBLN2, CD96, TTC31, UBIAD1, SCYL3, INPP5B, KDM4C, FYTTD1, SLC3A1, RSBN1, LCK, MTBP, TPP2, WDR73, ACP6, TRBC1, RP11-111H13.1, TEC, DDHD1, TAF3, UBE3B, RAB8B, MAPRE2,
HCFC1, ABHD13, IL16, CCDC91, CNOT9, STK17B, TAPBP, POLH, ZNF207, TGDS, RHD, ATF7IP, TRAF3IP3, ZNF619, RNF34, LINC02210, RP11-454F8.2, ZNF654, GPR132, CRYBB2P1, KMT2E, KCTD7, LDHAL6CP, ZNF7, KANSL3,
ZCCHC4, RP11-111M22.2, SHPRH, PTPRC, RP11-526D8.11, NBR2, INPP4A, B3GALT4, CENPL, LDHAL6A, GMCL1, ZNF317, ASB8, ANKRD39, FGD3, TRGV7, DOCK10, HACD4, SPN, PHB1P9, CDH8, LINC02898, ZMYM5, RAB39B, FAM169A,
ZNF776, DR1, SLC7A6, RP11-254B13.4, ZNF236, IST1, EML4, ARSK, JARID2, ACSBG1, MED17, NAA16, NME6, TESPA1, SLC37A1, TRAT1, SLC24A2, ZNF430, ZNF674, STK26, UBOX5, MARS2, FAM120B, MED23, TRIM62,
MTMR8, RP11-449H3.3, TOMM20P2, PLEKHM1P1, CASS4, MADD, P2RY8, PIM2, STK10, IL27RA, GPR171, N4BP2, AC093162.5, USP37, C11orf65, JAK3, PSD4, ZNF655, AC092881.1, RBM14, CNPY4, POU6F2, ZNF497, LDAH, LCP1,
TIAM1, GPR68, C10orf88, RAC2, FBXO38, SNAI3, STAT4, HTN3, CD53, PDE4D, RCHY1, TRA2B, BIN2, CLEC16A, IL12RB1, CDC14A, ARHGEF3, DPP8, NSUN4, RETREG3, SKAP1, TRDMT1, ANKRD44, CD300LD, IDNK,
RASA2, MGAT4A, RABGAP1L, ZNF66, SLC35D1, NIPAL3, ZNF574, CYTIP, ABHD15, ADCY7, IKZF1, GPR83, TYW5, DCLRE1C, PPHLN1, PCID2, STIM1, DOCK8, CATSPER2P1, BCOR, RP4-742C19.12, PAK2, POC1B, CBLB, RUNX2,
MMS22L, DDX6, BCAS2P2, TCEANC2, CCDC66, SPRTN, AC008565.1, SLA, RP11-333E13.4, FASTKD5, PIK3CD, VPS33A, TOGARAM2, POLR3E, METTL22, RP11-705C15.2, UEVLD, RAD54L2, USP21, ZSCAN16, ECD, WDFY2, GUSBP5, ALG6, OXNAD1,
TOX, PLCXD2, CA6, INTS4, HINFP, RFT1, TAPBPL, CKLF-CMTM1, PDE12, GAB3, ZNF100, TOR1A, RNF4, LNPEP, AQR, PAG1, SCAPER, SCML4, PCDHA9, TBC1D31, UPK3BP1, ARL14EP, SLC4A10, CORO2A, TINF2
